microRNA set: regulation of entry of bacterium into host cell (GO:2000535)
Species: Mus musculus
Database: miEAA, GO Annotations indirect mature

microRNAs (8):
- mmu-miR-19b-3p
- mmu-miR-17-5p
- mmu-miR-340-5p
- mmu-miR-15a-5p
- mmu-miR-9-5p
- mmu-miR-297a-5p
- mmu-miR-301b-3p
- mmu-miR-203-3p
